Organism: Homo sapiens
Source: Harmonizome dataset DISEASES Text-mining Gene-Disease Association Evidence Scores
Set type: disease
Association: gene-disease associations from automated text-mining of biomedical literature
Measurement: association by text-mining

Genes (168):
FIP1L1, KIT, PDGFRA, TET2, ISM1, SMPD1, CMA1, CHIC2, PDGFRB, FGFR1, VIT, PTGDS, GMCL1, MEI1, JAK2, CD63, CD34, IFNA2, KITLG, MTSS1, CLTCL1, HDC, DESI2, LYN, PSMC3IP,
PSMC5, PSMC4, PRKG2, UBE2B, ETV6, SPO11, TRIO, TNP1, PDCL2, ASXL1, TNFRSF8, ENPP3, SERPINB9, IFNA1, CD68, GAB2, SRSF2, PPP2R2A, SETBP1, U2AF1, CD2, CCDC34, CD52, RUNX1, MVD,
PTPN11, AKT1, PIK3R2, MITF, PGM1, CAPN1, WRNIP1, VAV1, PPP2R1A, PSMD4, CLEC11A, ASMT, RAC2, STAT3, ALPG, ALPP, ALPL, CCNC, RUNX1T1, GAST, PTBP2, DMRT1, BTK, CD44, MUC4,
SPN, ACO1, MT2A, MPO, FLT3, BCL2L11, CBFA2T3, C5AR1, NPHS2, ASAH1, HOXB13, CD69, PLK2, FUT4, FLAD1, MYH11, HRH2, CD9, SEMG1, TNFSF8, SMPD2, FCGRT, ATN1, DECR1, PGF,
CD5, DHPS, PPARGC1B, IL9, PTBP1, KCNN4, HHAT, PROP1, SRC, TIE1, AGA, EZH2, CD59, CYSLTR2, TERF1, ATM, FCER1A, SIRPA, BTC, GPR162, UBE2H, MLXIPL, CASP8, ATP11A, BANF1,
IDH1, NPM1, ECE1, PRSS21, S1PR1, CILK1, PSMC6, AXIN2, RICTOR, ENG, HAND1, SNRNP70, SCD, GAPDH, CTRL, ANPEP, TPMT, PLA2G2A, GADD45A, GLS, PGRMC1, MGAM, CLU, NOX4, CDH5,
CADM1, IL6R, GRB2, ANK1, ERAS, SERPING1, CD6, RNASE3, ANXA5, NPHS1, BMP2, GLS2, MBTPS1, CASP3, DNAH8, TGFB2, CBS, CYP2E1

Set: systemic mastocytosis
